Organism: Danio rerio
Source: FishEnrichr library GO Biological Process 2018
Set type: genes annotated to a Gene Ontology biological process

Genes (10):
- ednrba (endothelin receptor type Ba)
- foxd3 (forkhead box D3)
- sox9b (SRY-box transcription factor 9b)
- oca2 (oculocutaneous albinism II)
- ltk (leukocyte receptor tyrosine kinase)
- mpv17 (mitochondrial inner membrane protein MPV17)
- chm (CHM Rab escort protein)
- med12 (mediator complex subunit 12)
- tfap2a (transcription factor AP-2 alpha)
- tyr (tyrosinase)

Set: iridophore differentiation (GO:0050935)
